Organism: Homo sapiens
Source: Gene Ontology annotations
Aspect: biological process
Evidence codes: IBA biological aspect of ancestor; IEA electronic annotation; ISS sequence or structural similarity

Genes annotated directly (3):
- CYP26B1 (cytochrome P450 family 26 subfamily B member 1): involved in, ISS
- DLL1 (delta like canonical Notch ligand 1): involved in, ISS; IEA
- GLI2 (GLI family zinc finger 2): involved in, ISS

Genes annotated directly: involved in, IBA (4):
HOXA9, HOXB9, HOXC9, HOXD9

Further genes annotated to more specific terms (6):
IRX2, IRX3, SIX3, IRX1, HES5, OSR1

GO term: proximal/distal pattern formation
The regionalization process in which specific areas of cell differentiation are determined along a proximal/distal axis. The proximal/distal axis is defined by a line that runs from main body (proximal end) of an organism outward (distal end).
Identifier: GO:0009954
Parent terms: is a regionalization
Child terms with annotated genes: proximal/distal axis specification (1); proximal/distal pattern formation involved in nephron development (5)
